Gene set: GOBP_REGULATION_OF_HIPPOCAMPAL_NEURON_APOPTOTIC_PROCESS
Species: Mus musculus
Database: MSigDB 2026.2.Mm, GO biological process
Description: regulation of hippocampal neuron apoptotic process
Exact source: GO:0110089

Members (8):
- Ar (androgen receptor)
- Cx3cl1 (C-X3-C motif chemokine ligand 1)
- Cx3cr1 (C-X3-C motif chemokine receptor 1)
- Lcn2 (lipocalin 2)
- Ptger2 (prostaglandin E receptor 2 (subtype EP2))
- Ptger4 (prostaglandin E receptor 4 (subtype EP4))
- Ptgs2 (prostaglandin-endoperoxide synthase 2)
- Trem2 (triggering receptor expressed on myeloid cells 2)
